Nephrolithiasis
Homo sapiens, Harmonizome dataset DisGeNET Gene-Disease Associations

Formation of stones in the KIDNEY. (Experimental Factor Ontology, EFO_0004253)

Link: https://www.disgenet.org/browser/0/1/0/C0392525
Set type: disease
Association: gene-disease associations curated from genetic association studies
Measurement: genetic association by data aggregation from genome-wide association and other genetic association studies

Genes (248):
TFF2, LRPAP1, ADCY10, TLR3, SLC12A1, AHSG, MRPS30, IL1B, ATP7B, GPR42, SLC36A1, LPAR2, HNF1B, NLRP3, CLIP2, PPM1B, CLDN14, LRP2, GDF2, SLC4A1, HLA-DRB1, ABCB1, PPARGC1B, GABPA, PODXL,
DMD, MAPK8, PDE1A, BSCL2, SHROOM3, FBN1, HAO1, CDH23, IL1RN, TPSAB1, PHEX, CDC73, ATP12A, ATP6V1B1, PIK3CG, PTH, CHD1, GGCX, LAT2, CDH1, GPX1, ATP2B2, CYP27A1, TBL2, BGLAP,
VDR, ATP6V0A4, PIK3CD, GRHPR, NFE2L2, GLI2, AMBP, EEF1A1, STXBP1, USP8, SLC26A1, PPARG, XPR1, F2, AQP1, ADRA2B, LIMK1, NRK, ORAI1, SLC7A9, TBC1D9, PRRT2, MTNR1A, CDKN1C, APRT,
ABCG2, PRKCA, CARMIL1, MMP9, PRKAG2, CYP3A5, APPBP2, PDAP1, TFF3, AGPAT2, GNAS, ENG, PLCD1, SETBP1, PRKCB, DGKD, CRYZ, PKD1, DGKH, KRT17, CD14, HSPA4, TGFB1, IGF2, ALB,
SIRT3, NOD2, MSH3, SLC34A1, ELN, MMRN1, VIM, MTOR, CDKL5, MTPAP, ASAP1, SLC6A20, CYP24A1, PFN3, CLDN16, UGT1A1, CLCN7, GTF2I, INSM1, MGME1, SSTR4, NCF1, KCNQ1, SLC37A4, SLC13A2,
ENO1, CD44, CCL2, SLC2A9, ARMC5, RFC2, FLNA, ALPL, TNFRSF11B, REG3A, PAPOLA, HPR, EDNRA, SLC26A6, ASAP2, SLC36A2, XDH, TNF, CALCR, ABCC6, BRCA2, HSP90AA1, NHERF1, FAM20A, BRS3,
OCRL, FN1, PLG, CYFIP2, MLXIP, SLC3A1, IL1A, ANTXR1, SLC6A19, SLC1A1, CLCN5, MDM4, SMAD4, CLDN19, LCN2, CAPN1, OPLAH, CASR, TCF7L2, DEFB1, MARCHF8, HIPK2, TPSB2, BAZ1B, AR,
CAMKMT, SLC2A6, SCN10A, NTNG1, SERPINH1, GABBR2, CLC, GNRH1, ADI1, NOS3, NOX4, CTNS, BEST1, HGF, TUSC2, HMGB1, GSTM1, ITPKC, SLC5A2, SLC22A12, ADAMTSL1, SPP1, ACKR3, PBX1, HSPG2,
CTH, MECP2, PLIN5, UMOD, ADRA1A, CXCR6, KLK3, SI, HGD, PIK3CB, PREPL, ABCC1, ACP3, HPGDS, ATP4A, RGS14, BTNL2, TRPV5, KL, GSTT1, FGF23, AIP, WDR72, VAX2, IL6,
MYLIP, RAPGEF5, PIK3CA, SLCO1B1, G6PC1, POU2AF1, CACNA1D, PAQR6, AGXT, GTF2IRD1, SLC34A3, ACVRL1, MGP, HPRT1, MED25, CAD, SIRT1, FOXO1, HOGA1, MUC4, GRPR, CD9, FOXG1
